initiator methionyl aminopeptidase activity
Homo sapiens, Gene Ontology annotations

Catalysis of the release of N-terminal initiator methionine from peptides.

Identifier: GO:0004239
Parent terms: is a aminopeptidase activity
Aspect: molecular function
Evidence codes: EXP inferred from experiment; IDA direct assay; IEA electronic annotation

Genes annotated directly (5):
- ACTMAP (actin maturation protease): enables, IDA PMID:36173861; IEA
- METAP1 (methionyl aminopeptidase 1): enables, EXP PMID:17114291; IEA
- METAP1D (methionyl aminopeptidase type 1D, mitochondrial): enables, IEA
- METAP2 (methionyl aminopeptidase 2): enables, IEA
- RNPEPL1 (arginyl aminopeptidase like 1): enables, EXP PMID:19508204; IEA
